Compound: GW576924A
Species: Homo sapiens
Database: Probes & Drugs

Targets (5):
- DAPK3 (death associated protein kinase 3): inhibitor; biochemical pActivity 5.76
- EGFR (epidermal growth factor receptor): inhibitor; biochemical pActivity 7.54
- HSP90B1 (heat shock protein 90 beta family member 1): inhibitor; biochemical pActivity 5.96
- IRAK1 (interleukin 1 receptor associated kinase 1): inhibitor; biochemical pActivity 5.81
- ERBB2 (erb-b2 receptor tyrosine kinase 2): inhibitor; biochemical pActivity 7.46
